# neuroinflammation

Organism: Homo sapiens
Source: Harmonizome dataset GeneRIF Biological Term Annotations
Set type: biological term
Association: gene-biological term associations from literature-supported statements describing functions of genes
Measurement: association by literature curation

Genes (44):
ABCB1 AGER APOA1 APOE APP CCL2 CD14 CNR2 CRP CX3CR1 CXCL13 F2RL1 GRN HERPUD1 HEXB HMGB1 HSPD1 IL16 IL6 IRF3 KAT2B LRRK2 MAPK14 MAPT MOG
NFE2L2 NFKB1 NR1H2 NR1H3 PARP1 PLA2G2A RELA S1PR1 SNCA SOD1 TARDBP TLR2 TLR4 TNF TNFRSF12A TNFSF13B TREM2 TSPO VEGFA
